negative regulation of single-species biofilm formation in or on host organism
Rattus norvegicus, Gene Ontology annotations

Any process that stops, prevents or reduces the frequency, rate or extent of single-species biofilm formation in or on host organism.

Identifier: GO:1900229
Synonyms: down regulation of single-species biofilm formation in or on host organism; down-regulation of single-species biofilm formation in or on host organism; downregulation of single-species biofilm formation in or on host organism
Parent terms: is a negative regulation of single-species biofilm formation; is a regulation of single-species biofilm formation in or on host organism
Regulates: negatively regulates single-species biofilm formation in or on host organism
Aspect: biological process
Evidence codes: IBA biological aspect of ancestor; ISO sequence orthology; ISS sequence or structural similarity

Genes annotated directly (4):
- Muc5b (mucin 5B, oligomeric mucus/gel-forming): acts upstream of or within, ISO
- Bpifa1 (BPI fold containing family A, member 1): involved in, ISS; IBA; ISO
- Bpifa5 (BPI fold containing family A, member 5): involved in, IBA
- Ltf (lactotransferrin): involved in, ISO
